presynaptic active zone cytoplasmic component
Canis lupus familiaris, Gene Ontology annotations

A specialized region below the presynaptic membrane, characterized by electron-dense material, a specialized cytoskeletal matrix and accumulated (associated) synaptic vesicles.

Identifier: GO:0098831
Synonyms: cortex of presynaptic active zone; presynaptic zone cortex
Parent terms: is a cell cortex region; part of presynaptic active zone
Child terms with annotated genes: cytoskeleton of presynaptic active zone (9)
Aspect: cellular component
Evidence codes: IBA biological aspect of ancestor; IEA electronic annotation

Genes annotated directly (8):
- PPFIA3 (PTPRF interacting protein alpha 3): is active in, IEA
- CTNNB1 (catenin beta 1): is active in, IEA
- CTNNA2 (catenin alpha 2): is active in, IEA
- RIMS1 (regulating synaptic membrane exocytosis 1): is active in, IBA
- UNC13B (unc-13 homolog B): located in, IEA
- UNC13A (unc-13 homolog A): located in, IEA
- UNC13C (unc-13 homolog C): located in, IEA
- RIMS2 (regulating synaptic membrane exocytosis 2): is active in, IBA

Further genes annotated to more specific terms (7):
A0A8I3PXP0, BSN, ERC1, ERC2, PCLO, RIMS3, RIMS4
